GO term: positive regulation of gastro-intestinal system smooth muscle contraction
Species: Rattus norvegicus
Database: Gene Ontology annotations
Description: Any process that activates or increases the frequency, rate or extent of gastro-intestinal system smooth muscle contraction.
Identifier: GO:1904306
Synonyms: up regulation of gastro-intestinal system smooth muscle contraction; up-regulation of gastro-intestinal system smooth muscle contraction; upregulation of gastro-intestinal system smooth muscle contraction
Parent terms: is a positive regulation of smooth muscle contraction; is a regulation of gastro-intestinal system smooth muscle contraction
Regulates: positively regulates gastro-intestinal system smooth muscle contraction
Child terms with annotated genes: positive regulation of stomach fundus smooth muscle contraction (1); positive regulation of pyloric antrum smooth muscle contraction (1); positive regulation of colon smooth muscle contraction (2); positive regulation of small intestine smooth muscle contraction (3)
Aspect: biological process
Evidence codes: IBA biological aspect of ancestor; IDA direct assay; IEA electronic annotation; IMP mutant phenotype; ISO sequence orthology; ISS sequence or structural similarity

Genes annotated directly (3):
- Spx (spexin hormone): involved in, IBA; IEA; ISO; ISS (occurs in stomach) PMID:17284679
- Ptafr (platelet-activating factor receptor): involved in, IMP PMID:10821044
- Ghrl (ghrelin and obestatin prepropeptide): involved in, IDA PMID:15890336

Further genes annotated to more specific terms (4):
- Kit (KIT proto-oncogene receptor tyrosine kinase)
- Ptger3 (prostaglandin E receptor 3)
- Nmu (neuromedin U)
- Ghsr (growth hormone secretagogue receptor)
